# positive regulation of protein complex assembly (GO:0031334)

Organism: Caenorhabditis elegans
Source: WormEnrichr library GO Biological Process GeneRIF Predicted zscore
Set type: genes predicted for the term from their co-expression with genes already linked to it

Genes (200):
T13H5.1, gpa-7, daf-5, cab-1, gbb-2, rbf-1, mec-1, cccp-1, lec-3, nhr-88, egl-2, ncr-1, tax-6, xbx-5, unc-16, F28E10.1, dgk-1, clip-1, unc-18, K05F1.6, T12A7.2, unc-31, cha-1, ptl-1, npr-28,
C26D10.6, bug-1, T01E8.1, gpcp-1, DH11.5, pdfr-1, trak-1, mig-39, bar-1, aex-3, lfi-1, nep-11, sul-2, trk-1, kcnl-1, rhgf-1, pde-4, glt-4, mpz-1, dgk-5, dop-2, unc-9, twk-7, kin-29, F21D12.3,
dmsr-8, marc-5, dmsr-1, ncx-4, gbb-1, tps-1, kcc-2, bam-2, ace-2, F46G10.2, lgc-50, T19D12.6, tmc-1, seb-3, ist-1, nep-21, pes-7, trp-1, nlp-14, shl-1, C34F6.10, nrx-1, lgc-39, F10E7.9, lgc-56,
sipa-1, klp-4, unc-79, cpna-5, unc-80, slo-1, gar-1, unc-49, ncx-2, unc-103, nssp-70, soc-2, gap-1, unc-43, unc-104, olrn-1, lin-14, aexr-3, dlk-1, mfsd-6, egl-10, pde-1, unc-82, ccb-1, camt-1,
lin-2, ceh-18, H10E21.5, T23F2.2, pitp-1, gcy-28, gar-2, syd-1, kin-2, F54G2.1, rab-3, hlh-11, ipla-7, ZC581.9, hda-4, hif-1, fbxl-1, avr-15, saeg-1, dyn-1, cest-19, eat-4, pghm-1, F32B5.7, nca-2,
unc-36, cca-1, nlg-1, nrsn-1, jph-1, lev-10, rskn-2, pef-1, tpa-1, unc-2, inx-1, unc-10, trp-2, unc-41, T28D6.5, mgl-3, dop-5, rgs-6, unc-7, plc-1, mgl-2, srlf-32, grk-2, rimb-1, kin-1,
ida-1, ckr-2, egl-15, egl-19, nhr-1, nep-2, aat-5, clh-2, nlp-8, twk-2, unc-13, kvs-3, F28C1.3, rpy-1, ncs-2, ilcr-1, itx-1, unc-14, cest-26, rig-6, mrp-1, atln-2, K03A11.5, qui-1, amt-3,
catp-7, tom-1, spv-1, ampd-1, unk-1, unc-1, unc-64, dyc-1, lim-9, hir-1, slo-2, C03H5.6, abts-3, pde-6, maf-1, mca-3, nfki-1, nhr-157, frm-3, cdka-1, jnk-1, nep-26, egl-8, egl-21, unc-77
